Organism: Homo sapiens
Source: Harmonizome dataset Pathway Commons Protein-Protein Interactions
Set type: interacting protein
Association: protein-protein associations from low-throughput or high-throughput protein-protein interaction data
Measurement: association by data aggregation

Genes (9):
- APP (amyloid beta precursor protein)
- HNF4A (hepatocyte nuclear factor 4 alpha)
- HRAS (HRas proto-oncogene, GTPase)
- KRAS (KRas proto-oncogene, GTPase)
- NRAS (NRAS proto-oncogene, GTPase)
- RALA (RAS like proto-oncogene A)
- RALB (RAS like proto-oncogene B)
- RIT1 (Ras like without CAAX 1)
- RIT2 (Ras like without CAAX 2)

Gene list: RGL1
ral guanine nucleotide dissociation stimulator-like 1.  (NCBI Entrez Gene Database, 23179)
Link: http://www.ncbi.nlm.nih.gov/gene/23179
